microRNA set: AGUUUUG
Species: Mus musculus
Database: miEAA, miRBase Seed family mature

microRNAs (1):
- mmu-miR-19a-5p
